Gene set: neural retina development
Species: Danio rerio
Database: FishEnrichr library Phenotype GeneRIF Predicted zscore
Set type: genes predicted for the term from their co-expression with genes already linked to it

Genes (67):
ybx1, rhol, rbp3, fgf24, crabp2b, nrl, guca1c, hars, pax6b, slc17a7a, nme2a, gpx4b, gjd2b, prnpa, sema6d, tbx18, sae1, tcf21, gnb5b, vsx2, elovl4b, gpc4, ndrg1b, gatd3l, otx2a,
aplnra, nop10, gja10b, acvrl1, crb1, spry4, id1, prdm1a, opn4.1, opn1lw1, otx2b, cdh2, fezf2, crispld2, vegfd, cdc14aa, bhlhe22, fus, inab, opn1sw2, pes1, gbx2, znf503, pax6a, six7,
unc119a1, jdp2b, opn1lw2, alcamb, guca1ab.1, inaa, rbmx, grifin, snu13b, ewsr1a, rax, tfap2a, hs3st3l, vsx1, ppp3ca, six3b, socs3a
